Malignant Glioma
Homo sapiens, Enrichr library DisGeNET

Set type: genes associated with a disease
Resource: https://www.disgenet.org

Genes (503):
ABCB1, ABCC3, ACKR1, ACSL5, ACVR1, AD5, ADA2, ADGRB1, ADGRB3, ADGRE5, AHR, AHSA1, AIMP2, AJAP1, AKT1, AKT2, AKT3, ANGPT1, ANGPT2, ANGPTL1, ANGPTL4, ANP32B, APLNR, APOD, AQP4,
AR, AREG, ARHGEF7, ATF5, ATG5, ATG7, ATM, ATP1B2, ATP6V0A2, ATRX, AURKB, BAD, BAG1, BAK1, BCAN, BCL2, BCL2L1, BDKRB2, BDNF, BECN1, BEX1, BEX2, BIK, BIRC5, BMI1,
BMP4, BMPR2, BNIP3, BRAF, BRCA2, BSG, CA9, CALM1, CALM2, CALM3, CALR, CAMKMT, CASD1, CASP1, CASP3, CASP6, CASP8, CASP9, CAST, CAT, CAV1, CAV2, CBFA2T2, CCDC26, CCL2,
CCN2, CCND1, CCND2, CCND3, CCR2, CCR4, CD27, CD274, CD44, CD46, CD70, CD80, CDH11, CDK2, CDK4, CDKN1A, CDKN1B, CDKN1C, CDKN2A, CDKN2B, CES2, CFLAR, CHI3L1, CIITA, CLCN2,
CLCN3, CLCN5, CNTN2, CREB1, CREB3L2, CRK, CSF1, CSF2, CTSB, CX3CR1, CXADR, CXCL10, CXCL8, CXCR3, CXCR4, CYP27B1, CYP2B6, DCC, DCN, DCT, DCTN6, DEPDC1, DES, DIABLO, DKK1,
DKK3, DMBT1, DMXL1, DNER, DOCK1, E2F1, ECRG4, EDNRB, EEF2K, EFEMP1, EGF, EGFL7, EGFR, EGR1, EMC10, EPAS1, EPHA2, EPHB1, EPHB2, EPOR, ERBB2, ERCC1, ERCC2, EREG, EZH2,
F2, FABP3, FABP7, FADD, FAM107A, FAS, FASLG, FBXW7, FGF2, FGFR1, FGFR4, FIG4, FOS, FOSL1, FOXM1, FRS2, FSCN1, FTH1, GABPA, GAST, GDF15, GDNF, GFAP, GJA1, GJB6,
GLB1, GLI1, GNL3, GOLPH3, GOT2, GPNMB, GPR26, GRAP2, GRIA2, GRP, GSC, GSTP1, H2AX, H3-3A, H3C2, HBEGF, HGF, HIF1A, HK1, HK2, HLA-A, HLA-B, HLA-C, HMGA1, HMGA2,
HMGB1, HMGN5, HOXA-AS2, HPGDS, HRAS, HRG, HSP90AA1, HSPA5, ICAM1, IDH1, IDH2, IFI27, IFNA1, IFNA13, IFNB1, IFNG, IFT43, IGF1, IGFBP2, IGFBP3, IKBKE, IL10, IL12A, IL12B, IL13,
IL13RA2, IL17RA, IL1A, IL1B, IL24, IL4, IL4R, IL6, IL7, ILF3, ING1, IRF3, ITGA3, ITGB3, ITSN1, KCNA10, KDR, KEAP1, KIF23, KLF8, KLRC4-KLRK1, KLRK1, KRIT1, KTWS, L1CAM,
LAMC2, LAT, LGALS14, LGALS3, LGI1, LHX9, LIG4, LILRB1, LIN28A, LINC01194, LLGL1, LOC101930123, LRIG1, LRRN2, MACC1, MAPK1, MAPK14, MAPK8, MAPKAP1, MBP, MCL1, MCM3AP, MDK, MDM2, MDM4,
MEF2D, MET, MGMT, MICA, MIR10B, MIR1224, MIR125A, MIR145, MIR146B, MIR148A, MIR182, MIR183, MIR184, MIR200B, MIR203A, MIR204, MIR21, MIR221, MIR335, MIR34A, MIR363, MIR451A, MIR584, MKI67, MMP1,
MMP14, MMP2, MMP3, MMP9, MPI, MPL, MRC2, MSC, MSH2, MSH6, MSI1, MT-CO2, MTDH, MTHFR, MTOR, MVD, MXI1, MYB, MYBL1, MYCN, MYLK, NEDD4, NES, NEU1, NEURL1,
NF1, NFE2L2, NFKB1, NHERF1, NLGN3, NOTCH2, NPAS3, NPTX2, NR4A1, NREP, NTRK1, NTRK2, NTRK3, NTS, NTSR1, NUMB, OLIG2, OSM, P4HB, PARP1, PCGF1, PCMT1, PCNA, PCSK6, PDCD5,
PDGFB, PDGFRA, PDGFRB, PDIK1L, PHEX, PHLDB1, PID1, PIK3CA, PIK3CB, PIK3CD, PIK3CG, PIK3R1, PIK3R2, PIN1, PLAU, PLG, PLK1, PLXNA1, POLDIP2, POT1, POU5F1, PPIB, PPIG, PPM1D, PPME1,
PPP1R12C, PPP1R13B, PPP1R1A, PRAF2, PRKDC, PRNP, PROM1, PSD3, PSD4, PSMD9, PTEN, PTGS2, PTK2B, PVR, QKI, QPRT, RABAC1, RAC1, RAF1, RALBP1, RANBP2, RASL10A, RDH16, RECK, RHPN2,
RNF19A, ROBO1, ROCK1, ROS1, RTEL1, SAMSN1, SDC1, SEMA6A, SERPINA1, SERPINF1, SETD2, SFRP2, SH3GL3, SIRT2, SLC12A9, SLC27A3, SLC38A3, SLC5A5, SLC6A3, SLC7A11, SLC7A5, SLIT2, SND1, SNORD105, SOAT1,
SOD1, SOX11, SOX2, SP1, SPARC, SPHK1, SPP1, ST6GAL1, STAT1, STAT3, STMN1, SUZ12, TAFAZZIN, TAX1BP3, TEK, TERC, TERF1, TERT, TFG, TFPI2, TFRC, TGFA, TGFB1, TGFB2, THBS1,
THY1, TICAM2, TIMP1, TIMP2, TIPARP, TK1, TMED7, TMED7-TICAM2, TMSB4X, TNC, TNF, TNFRSF10A, TNFRSF12A, TNFRSF6B, TNFSF10, TNFSF13, TNS1, TOP2A, TP53, TPO, TRA, TRAF6, TREX1, TRIM11, TRIM24,
TRP-AGG2-6, TRPM7, TSEN54, TSPAN8, TTR, TYR, UCHL1, UPRT, VEGFA, VIM, VPS51, VTN, WNT11, WNT2, WT1, WWOX, WWTR1, XAF1, XBP1, XIAP, XRCC1, XRCC5, XRCC6P5, YEATS4, ZFP36,
ZFX, ZHX2, ZNRD2
